Organism: Macaca mulatta
Source: Gene Ontology annotations
Aspect: biological process
Evidence codes: IBA biological aspect of ancestor

Genes annotated directly (1):
- BTBD18 (BTB domain containing 18): involved in, IBA

GO term: piRNA transcription
The cellular synthesis of Piwi-interacting RNA piRNAs, a class of 24- to 30-nucleotide RNA derived from repeat or complex DNA sequence elements and processed by a Dicer-independent mechanism.
Identifier: GO:0140541
Synonyms: Piwi-associated RNA transcription; PIWI-interacting RNA transcription
Parent terms: is a DNA-templated transcription
